Organism: Saccharomyces cerevisiae S288C
Source: Alliance of Genome Resources disease annotations
Evidence codes: IEA electronic annotation

Associated genes (138):
- MCM1 (transcription factor MCM1): implicated via orthology, IEA based on SRF (Hsa)
- MAE1 (malate dehydrogenase (oxaloacetate-decarboxylating)): marker via orthology, IEA based on Me1 (Rno), Me2 (Rno)
- HST1 (histone deacetylase HST1): marker via orthology, IEA based on Sirt1 (Rno)
- TEP1 (putative phosphatidylinositol-3,4,5-trisphosphate 3-phosphatase): implicated via orthology, IEA based on Pten (Rno)
- ALT2 (alanine transaminase ALT2): marker via orthology, IEA based on Gpt (Rno)
- CNA1 (calcineurin catalytic subunit A): implicated via orthology, IEA based on PPP3CB (Hsa), Ppp3ca (Rno), Ppp3cb (Rno)
- CIT2 (citrate (Si)-synthase CIT2): implicated via orthology, IEA based on Cs (Rno)
- ALY1 (Aly1p): implicated via orthology, IEA based on Txnip (Rno)
- BNI4 (Bni4p): implicated via orthology, IEA based on PHACTR1 (Hsa) | marker via orthology, IEA based on PHACTR1 (Hsa)
- SIR2 (NAD-dependent histone deacetylase SIR2): marker via orthology, IEA based on Sirt1 (Rno)
- CIT3 (citrate (Si)-synthase CIT3): implicated via orthology, IEA based on Cs (Rno)
- SSA1 (Hsp70 family ATPase SSA1): implicated via orthology, IEA based on HSPA1A (Hsa)
- RSC2 (Rsc2p): marker via orthology, IEA based on Pbrm1 (Rno)
- AAC1 (ADP/ATP carrier protein AAC1): marker via orthology, IEA based on SLC25A4 (Hsa) | implicated via orthology, IEA based on Slc25a4 (Rno)
- ALD3 (aldehyde dehydrogenase (NAD(+)) ALD3): marker via orthology, IEA based on Aldh2 (Rno)
- NPP1 (nucleotide diphosphatase/phosphodiesterase NPP1): implicated via orthology, IEA based on ENPP1 (Hsa)
- ACC1 (acetyl-CoA carboxylase ACC1): marker via orthology, IEA based on Acacb (Rno)
- CSR2 (Csr2p): implicated via orthology, IEA based on Txnip (Rno)
- OGG1 (8-oxoguanine glycosylase OGG1): implicated via orthology, IEA based on OGG1 (Hsa)
- SSA3 (Hsp70 family ATPase SSA3): implicated via orthology, IEA based on HSPA1A (Hsa)
- FRE5 (putative ferric-chelate reductase): marker via orthology, IEA based on Nox4 (Rno)
- ROG3 (Rog3p): implicated via orthology, IEA based on Txnip (Rno)
- RAD57 (putative DNA-dependent ATPase RAD57): implicated via orthology, IEA based on XRCC3 (Hsa)
- MET12 (methylenetetrahydrofolate reductase (NAD(P)H) MET12): implicated via orthology, IEA based on MTHFR (Hsa)
- ATP16 (F1F0 ATP synthase subunit delta): marker via orthology, IEA based on Atp5f1d (Rno)
- CDC39 (CCR4-NOT core subunit CDC39): implicated via orthology, IEA based on Not1 (Dme)
- ALY2 (Aly2p): implicated via orthology, IEA based on Txnip (Rno)
- ARA1 (D-arabinose 1-dehydrogenase (NAD(P)(+)) ARA1): implicated via orthology, IEA based on Akr1b1 (Rno)
- SOD2 (superoxide dismutase SOD2): implicated via orthology, IEA based on Sod2 (Rno)
- MYO1 (myosin 1): implicated via orthology, IEA based on MYH15 (Hsa) | marker via orthology, IEA based on MYH7 (Hsa), Myh4 (Rno), Myh6 (Rno), Myh7 (Rno)
- MUP1 (Mup1p): marker via orthology, IEA based on Slc7a5 (Rno)
- ALT1 (alanine transaminase ALT1): marker via orthology, IEA based on Gpt (Rno)
- FPR1 (peptidylprolyl isomerase FPR1): marker via orthology, IEA based on Fkbp1b (Rno)
- GPX2 (glutathione peroxidase GPX2): marker via orthology, IEA based on GPX4 (Hsa)
- PKC1 (protein kinase C): marker via orthology, IEA based on Prkcd (Rno) | implicated via orthology, IEA based on Prkca (Rno), Prkcb (Rno), Prkcd (Rno), Prkce (Rno), Prkcz (R
- PDE2 (3',5'-cyclic-nucleotide phosphodiesterase PDE2): implicated via orthology, IEA based on Pde9a (Rno) | marker via orthology, IEA based on Pde1a (Rno)
- RPD3 (histone deacetylase RPD3): marker via orthology, IEA based on Hdac1 (Rno)
- RAS2 (Ras family GTPase RAS2): implicated via orthology, IEA based on Ras85D (Dme)
- LRG1 (GTPase-activating protein LRG1): marker via orthology, IEA based on Csrp3 (Rno)
- RFC1 (replication factor C subunit 1): marker via orthology, IEA based on Rfc1 (Rno)
- MHT1 (S-adenosylmethionine-homocysteine S-methyltransferase MHT1): implicated via orthology, IEA based on MTR (Hsa)
- SAS2 (histone acetyltransferase): implicated via orthology, IEA based on KAT8 (Hsa)
- CIT1 (citrate (Si)-synthase CIT1): implicated via orthology, IEA based on Cs (Rno)
- YPR1 (trifunctional aldehyde reductase/carbonyl reductase (NADPH)/glucose 1-dehydrogenase (NADP(+)) YPR1): implicated via orthology, IEA based on Akr1b1 (Rno)
- YLR001C (uncharacterized protein): marker via orthology, IEA based on Postn (Rno)
- HMX1 (Hmx1p): implicated via orthology, IEA based on HMOX1 (Hsa) | marker via orthology, IEA based on HMOX1 (Hsa), Hmox1 (Rno)
- RHO1 (Rho family GTPase RHO1): marker via orthology, IEA based on Rhoa (Rno)
- CTT1 (catalase T): marker via orthology, IEA based on Cat (Rno)
- NPL3 (mRNA-binding protein NPL3): marker via orthology, IEA based on Srsf1 (Rno)
- CDC33 (translation initiation factor eIF4E): implicated via orthology, IEA based on Eif4e (Rno)
- FRE8 (putative ferric-chelate reductase): marker via orthology, IEA based on Nox4 (Rno)
- SSA2 (Hsp70 family chaperone SSA2): implicated via orthology, IEA based on HSPA1A (Hsa)
- ROD1 (Rod1p): implicated via orthology, IEA based on Txnip (Rno)
- IRC24 (sepiapterin reductase family protein IRC24): implicated via orthology, IEA based on HSD11B1 (Hsa)
- HMG2 (hydroxymethylglutaryl-CoA reductase (NADPH) HMG2): implicated via orthology, IEA based on HMGCR (Hsa)
- GPA1 (guanine nucleotide-binding protein subunit alpha): implicated via orthology, IEA based on Gnai2 (Rno)
- TOM70 (protein channel TOM70): marker via orthology, IEA based on Tomm70 (Rno)
- CCR4 (CCR4-NOT core exoribonuclease subunit CCR4): implicated via orthology, IEA based on twin (Dme)
- TOR2 (phosphatidylinositol kinase-related protein kinase TOR2): implicated via orthology, IEA based on Mtor (Rno)
- RCN1 (Rcn1p): implicated via orthology, IEA based on Rcan1 (Rno)
- LDB19 (Ldb19p): implicated via orthology, IEA based on Txnip (Rno)
- HSF1 (stress-responsive transcription factor HSF1): implicated via orthology, IEA based on Hsf1 (Rno)
- GPH1 (glycogen phosphorylase): implicated via orthology, IEA based on Pygm (Rno)
- AMD1 (AMP deaminase): implicated via orthology, IEA based on AMPD1 (Hsa)
- YSP3 (putative subtilisin-like protease YSP3): implicated via orthology, IEA based on PCSK9 (Hsa)
- GLR1 (glutathione-disulfide reductase GLR1): marker via orthology, IEA based on Gsr (Rno)
- MGM1 (dynamin-related GTPase MGM1): marker via orthology, IEA based on Opa1 (Rno)
- PRB1 (proteinase B): implicated via orthology, IEA based on PCSK9 (Hsa)
- BUD5 (Ras family guanine nucleotide exchange factor BUD5): marker via orthology, IEA based on Rapgef3 (Rno)
- GCN5 (histone acetyltransferase GCN5): implicated via orthology, IEA based on KAT2B (Hsa)
- CTA1 (catalase A): marker via orthology, IEA based on Cat (Rno)
- POP2 (CCR4-NOT core DEDD family RNase subunit POP2): implicated via orthology, IEA based on Pop2 (Dme)
- NHP6A (high-mobility group nucleosome-binding protein): implicated via orthology, IEA based on HMGB1 (Hsa)
- SSA4 (Hsp70 family chaperone SSA4): implicated via orthology, IEA based on HSPA1A (Hsa)
- ATG8 (ubiquitin-like protein ATG8): marker via orthology, IEA based on Map1lc3a (Rno)
- ACT1 (actin): marker via orthology, IEA based on Acta1 (Rno)
- COX4 (cytochrome c oxidase subunit IV): marker via orthology, IEA based on Cox5b (Rno)
- HYR1 (peroxiredoxin HYR1): marker via orthology, IEA based on GPX4 (Hsa)
- NSR1 (Nsr1p): marker via orthology, IEA based on Nucleolin (Rno)
- MRK1 (putative serine/threonine protein kinase MRK1): implicated via orthology, IEA based on Gsk3b (Rno)
- HFA1 (acetyl-CoA carboxylase HFA1): marker via orthology, IEA based on Acacb (Rno)
- CAT5 (putative monooxygenase CAT5): marker via orthology, IEA based on Coq7 (Rno)
- SNF1 (AMP-activated serine/threonine-protein kinase catalytic subunit SNF1): marker via orthology, IEA based on Prkaa2 (Rno)
- TOM71 (protein channel TOM71): marker via orthology, IEA based on Tomm70 (Rno)
- YPK3 (putative protein kinase YPK3): marker via orthology, IEA based on Rps6kb1 (Rno)
- BUD2 (GTPase-activating protein BUD2): implicated via orthology, IEA based on DAB2IP (Hsa)
- NRE1 (sepiapterin reductase family protein): implicated via orthology, IEA based on HSD11B1 (Hsa)
- GPX1 (glutathione peroxidase GPX1): marker via orthology, IEA based on GPX4 (Hsa)
- RIM11 (serine/threonine protein kinase RIM11): implicated via orthology, IEA based on Gsk3b (Rno)
- GPA2 (guanine nucleotide-binding protein subunit alpha): implicated via orthology, IEA based on Gnai2 (Rno)
- AAH1 (adenine deaminase): marker via orthology, IEA based on ADA (Hsa)
- PLC1 (phosphatidylinositol phospholipase C): marker via orthology, IEA based on Plcd1 (Rno)
- STH1 (RSC chromatin remodeling complex ATPase subunit STH1): marker via orthology, IEA based on Smarca4 (Rno)
- RAS1 (Ras family GTPase RAS1): implicated via orthology, IEA based on Ras85D (Dme)
- KSS1 (mitogen-activated serine/threonine-protein kinase KSS1): implicated via orthology, IEA based on Mapk1 (Rno)
- ALD6 (aldehyde dehydrogenase (NADP(+)) ALD6): marker via orthology, IEA based on Aldh2 (Rno)
- VPS30 (beclin 1): marker via orthology, IEA based on Becn1 (Rno)
- ECM14 (putative metallocarboxypeptidase): implicated via orthology, IEA based on CPB2 (Hsa)
- SNF2 (SWI/SNF catalytic subunit SNF2): marker via orthology, IEA based on Smarca4 (Rno)
- HSP60 (chaperone ATPase HSP60): marker via orthology, IEA based on Hspd1 (Rno) | implicated via orthology, IEA based on HSPD1 (Hsa)
- FUS3 (mitogen-activated serine/threonine-protein kinase FUS3): implicated via orthology, IEA based on Mapk1 (Rno)
- ECM38 (gamma-glutamyltransferase): marker via orthology, IEA based on GGT1 (Hsa)
- TOK1 (Tok1p): marker via orthology, IEA based on Kcnk2 (Rno) | implicated via orthology, IEA based on sand (Dme)
- FZO1 (mitofusin): marker via orthology, IEA based on Mfn1 (Rno), Mfn2 (Rno)
- CNB1 (calcineurin regulatory subunit B): implicated via orthology, IEA based on PPP3R1 (Hsa), Ppp3r1 (Rno)
- AIM14 (putative metalloreductase): marker via orthology, IEA based on Nox4 (Rno)
- HMG1 (hydroxymethylglutaryl-CoA reductase (NADPH) HMG1): implicated via orthology, IEA based on HMGCR (Hsa)
- MET13 (methylenetetrahydrofolate reductase (NAD(P)H) MET13): implicated via orthology, IEA based on MTHFR (Hsa)
- RRT12 (Rrt12p): implicated via orthology, IEA based on PCSK9 (Hsa)
- GLN1 (glutamate--ammonia ligase): implicated via orthology, IEA based on GLUL (Hsa)
- CCH1 (calcium channel protein CCH1): implicated via orthology, IEA based on SCN5A (Hsa)
- PGI1 (glucose-6-phosphate isomerase): implicated via orthology, IEA based on Pgi (Dme)
- MUP3 (Mup3p): marker via orthology, IEA based on Slc7a5 (Rno)
- SSN2 (Ssn2p): marker via orthology, IEA based on Med13 (Rno)
- HOS1 (histone deacetylase): marker via orthology, IEA based on Hdac8 (Rno)
- SCH9 (serine/threonine protein kinase SCH9): implicated via orthology, IEA based on Akt1 (Rno)
- SNF12 (Snf12p): marker via orthology, IEA based on Smarcd3 (Rno)
- CMP2 (calcineurin catalytic subunit A): implicated via orthology, IEA based on PPP3CB (Hsa), Ppp3ca (Rno), Ppp3cb (Rno)
- MOT2 (CCR4-NOT core ubiquitin-protein ligase subunit MOT2): implicated via orthology, IEA based on Cnot4 (Dme)
- YNK1 (nucleoside diphosphate kinase): marker via orthology, IEA based on Nme1 (Rno)
- ALD2 (aldehyde dehydrogenase (NAD(+)) ALD2): marker via orthology, IEA based on Aldh2 (Rno)
- YJL070C (metallo-dependent hydrolase superfamily protein): implicated via orthology, IEA based on AMPD1 (Hsa)
- PEP4 (proteinase A): marker via orthology, IEA based on Ren (Rno)
- GCY1 (glycerol 2-dehydrogenase (NADP(+)) GCY1): implicated via orthology, IEA based on Akr1b1 (Rno)
- PET9 (ADP/ATP carrier protein PET9): implicated via orthology, IEA based on Slc25a4 (Rno) | marker via orthology, IEA based on SLC25A4 (Hsa)
- HOG1 (mitogen-activated protein kinase HOG1): marker via orthology, IEA based on Mapk8 (Rno)
- YNR064C (epoxide hydrolase): implicated via orthology, IEA based on EPHX2 (Hsa)
- ALD4 (aldehyde dehydrogenase (NADP(+)) ALD4): marker via orthology, IEA based on Aldh2 (Rno)
- ATG5 (Atg5p): marker via orthology, IEA based on Atg5 (Rno)
- TOR1 (phosphatidylinositol kinase-related protein kinase TOR1): implicated via orthology, IEA based on Mtor (Rno)
- RSC1 (RSC subunit protein RSC1): marker via orthology, IEA based on Pbrm1 (Rno)
- RIM8 (Rim8p): implicated via orthology, IEA based on Txnip (Rno)
- ECM21 (Ecm21p): implicated via orthology, IEA based on Txnip (Rno)
- AAC3 (ADP/ATP carrier protein AAC3): marker via orthology, IEA based on SLC25A4 (Hsa) | implicated via orthology, IEA based on Slc25a4 (Rno)
- RSC6 (Rsc6p): marker via orthology, IEA based on Smarcd3 (Rno)
- NPP2 (nucleotide diphosphatase/phosphodiesterase NPP2): implicated via orthology, IEA based on ENPP1 (Hsa)
- FOL2 (GTP cyclohydrolase I): implicated via orthology, IEA based on GCH1 (Hsa)
- ABF2 (DNA-binding protein ABF2): implicated via orthology, IEA based on HMGB1 (Hsa)

Further genes annotated to more specific terms (289):
OLI1, PAM18, SRC1, RSR1, CAB3, RPS24B, KEL1, CTS2, NAT1, RAD2, RTF1, BUD23, LSM1, UBC9, GAT1, ECT1, RPS17B, YPT1, NHP10, MRP4, FAA2, FAA4, STT4, SAS3, LTP1,
CAB2, VHS3, HXK2, ATP6, MNN4, RPS0B, KEX2, CDC34, CRZ1, COA6, RPS22B, SWD3, FAA3, ARE1, YBT1, SCO2, RPN8, CCT6, YME1, EST2, SRV2, RPS6A, ARC1, RLM1, RAD51,
BRE2, GSH1, UBP10, ZWF1, VMA6, YFR006W, NUP170, SPO20, POR2, ATG7, RCM1, SAL1, LCB4, UFD1, HMS1, TDH3, RPL28, DAL1, TAZ1, FAT1, RPL14B, FZF1, YLR179C, HIR2, SGV1,
COF1, SMP1, KAR2, GPI12, MLC1, DIE2, CCT7, ENO1, KGD1, RPP1B, TEF2, CDC24, VVS1, TRX1, MRX20, GLC7, STE6, CYS4, PTP1, HIR1, RPS24A, PMT4, RSM27, SMC1, FBP26,
RPL14A, SMK1, CTK1, SDH4, DYN2, ARE2, SAM4, MDJ2, SCL1, HRQ1, SWD1, MIP1, RPS1B, TPK3, ENO2, TRX3, POL30, PUT1, VPS73, GDB1, SCO1, SOR1, MRS2, DCK1, CCT4,
MRPL10, ERR2, MNN14, TKL2, SDH2, NOP2, ADE3, XYL2, VMR1, NMA2, BRE1, AAT2, MRPS12, BNI1, YPK9, FRE7, RPS22A, RPS3, HTA1, PET112, RCK2, DNM1, IZH2, RPS13, TRZ1,
RAD6, OLE1, PET191, IZH1, DOT1, PPA2, DUN1, TSC13, CTR2, NMA1, ROM2, SIS2, CCC2, SDH1, ORM2, RPL3, AIP1, CKA1, FKH1, CSL4, NUC1, CCT3, YVC1, SFK1, CKA2,
HXK1, TIF3, EUG1, IRA1, MDH1, PPH22, PCP1, HCM1, APL1, RPL5, YFH1, GPD2, PBS2, IRA2, HOS2, FAA1, TDH2, GPD1, TPM1, SPO14, TRS130, BDF2, APL2, GTT2, PTP3,
KEL2, RPL13B, PHO84, MIS1, CKB1, TFS1, COX2, TDH1, STE7, TPK1, BDF1, RPS17A, SOR2, HST2, BNR1, FIS1, RPS0A, CPT1, COX15, LCB5, SHM2, MDH2, ALD5, EMI2, SSN3,
TRM5, RAD50, SMY1, IPP1, HSP82, GET3, BMH2, ATP2, GZF3, LRO1, PDI1, CCT5, RPS1A, RPS6B, RAD3, RFX1, CMD1, RPS5, CKB2, DIB1, YCF1, SWD2, STE4, HER2, VPS1,
BLM10, PFY1, MUS81, SWR1, TKL1, RPP1A, TYE7, ROM1, NUP157, SDC1, TRM2, BMH1, BOR1, BEM1, CYC8, RPL13A, ERR1, ERR3, SDH9, GTR2, TPK2, CTP1, SDH8, YRB1, BPT1,
PPH21, SNF4, CDC45, IZH3, BCY1, SOD1, YGR127W, MLC2, COX12, CDC25, MDH3, GLK1, HSC82, TRX2

Disease: heart disease
A cardiovascular system disease that involves the heart.
Identifier: DOID:114
Synonyms: cardiac disease; cardiac diseases; heart diseases
Parent terms: is a thoracic disease; is a cardiovascular system disease
Child terms with annotated genes: cardiomyopathy (191); endocardium disease (4); FICUS syndrome (1); lethal congenital glycogen storage disease of heart (1); heart conduction disease (24); congenital heart disease (95); heart valve disease (65); congestive heart failure (68); Cardiac Arrhythmias (21); Cardiomegaly (69); Ventricular Outflow Obstruction (60); Myocardial Ischemia (119)
